# immunodeficiency 52

Organism: Rattus norvegicus
Source: Rat Genome Database disease ontology annotations
Evidence codes: ISO sequence orthology

A T cell deficiency characterized by onset of severe recurrent infections in infancy and a defect in T-cell receptor signaling resulting in variable immunological disorders that has material basis in homozygous or compound heterozygous mutation in LAT on chromosome 16p11.2.

Genes annotated directly (1):
- Lat (linker for activation of T cells): ISO from OMIM; ISO from ClinVar PMID:25741868

Identifier: DOID:0111983
Synonyms: IMD52; severe combined immunodeficiency due to LAT deficiency
Parent terms: is a autosomal recessive disease; is a T cell deficiency
